Relations of Homo sapiens GINS2 in curated interaction databases, through Pathway Commons

GINS2 interacts with AHSA1 (BioGRID) [PMID 22863883]; ARL2 (BioGRID) [PMID 33961781]; BRD4 (BioGRID) [PMID 32416067]; CAPN1 (BioGRID) [PMID 22863883]; CASP7 (BioGRID) [PMID 22863883]; CDC14B (BioGRID) [PMID 33961781]; CDC45 (BioGRID) [PMID 23364835, 33961781]; CHEK2 (IntAct/BioGRID) [PMID 17525332]; CNDP2 (BioGRID) [PMID 22863883]; CSNK1G2 (IntAct/BioGRID) [PMID 28514442, 33961781]; CTBP1 (BioGRID) [PMID 36688959]; CTSA (BioGRID) [PMID 22863883]; DCLRE1B (BioGRID) [PMID 23189151]; DNAJB3 (BioGRID) [PMID 33961781]; E2F1 (BIND) [PMID 12808131]; EEF2 (BioGRID) [PMID 22863883]; EIF4H (BioGRID) [PMID 22863883]; EIF5A2 (BioGRID) [PMID 33961781]; EIPR1 (BioGRID) [PMID 33961781]; FANCF (BioGRID) [PMID 21109493]; FERMT2 (BioGRID) [PMID 22863883]; GINS1 (IntAct/DIP/BioGRID) [PMID 17417653, 17652513, 22939629, 26344197, 33961781, 35831314]; GINS3 (IntAct/DIP/BioGRID) [PMID 17417653, 17652513, 21705323, 22939629, 26186194, 26344197 and 3 more]; GINS4 (IntAct/DIP/BioGRID/HPRD) [PMID 16189514, 17417653, 17652513, 21705323, 22939629, 25416956 and 5 more]; GRAMD1A (BioGRID) [PMID 33961781].
GINS2 interacts with GSR (BioGRID) [PMID 22863883]; H2AX (IntAct/BioGRID) [PMID 28514442, 33961781]; HARS2 (BioGRID) [PMID 33961781]; HMGN2 (BioGRID) [PMID 35831314]; HNF4A (BIND) [PMID 14988562]; INPPL1 (BioGRID) [PMID 33961781]; LZIC (IntAct/BioGRID) [PMID 28514442]; MAX (BIND) [PMID 12808131]; MCM7 (IntAct/BioGRID) [PMID 26186194, 28514442, 33961781]; MCMBP (IntAct) [PMID 22540012, 24299456]; MVD (BioGRID) [PMID 22863883]; MYC (BIND) [PMID 12808131]; PEPD (BioGRID) [PMID 22863883]; PLEKHG4B (IntAct/BioGRID) [PMID 32203420]; PML (IntAct) [PMID 23589040]; PTP4A1 (BioGRID) [PMID 33961781]; RECQL4 (BioGRID) [PMID 19696745]; RPS6KA1 (BioGRID) [PMID 22863883]; SIK1 (IntAct/BioGRID) [PMID 28514442, 33961781]; SSRP1 (BioGRID) [PMID 35271311]; TKFC (BioGRID) [PMID 33961781]; VPS50 (BioGRID) [PMID 33961781]; VPS51 (BioGRID) [PMID 33961781]; VPS52 (BioGRID) [PMID 33961781]; VPS53 (BioGRID) [PMID 33961781].
GINS2 interacts with VPS54 (BioGRID) [PMID 33961781]; ZNF284 (BioGRID) [PMID 33961781].
GINS2 is in a complex with GINS1 (IntAct/CORUM) [PMID 14681455, 17170760, 17467990, 17557111, 28071757]; GINS3 (IntAct/CORUM) [PMID 14681455, 17170760, 17467990, 17557111, 28071757]; GINS4 (IntAct/CORUM) [PMID 14681455, 17170760, 17467990, 17557111, 28071757].